# X-linked severe syndromic thoracic aortic aneurysm and dissection

Organism: Homo sapiens
Source: Orphanet rare diseases and associated genes

A rare genetic systemic syndrome characterized by early-onset aortic aneurysm (involving the aortic root/ more distal ascending aorta) and dissection. Mild mitral or aortic insufficiency may also be present. Majority of the patients present with variable facial dysmorphism including frontal bossing, hypertelorism, downslanting palpebral fissures, proptosis and malar hypoplasia. Additional clinical features may include joint hypermobility, contractures, and mild skeletal dysplasia.

Associated genes (1):
- BGN (biglycan): disease-causing germline mutation(s) (loss of function), PMID:27632686

Identifier: ORPHA:622925
Parent terms: is a Overgrowth or tall stature syndrome with skeletal involvement; is a Rare disease with thoracic aortic aneurysm and aortic dissection; is a Marfan syndrome and Marfan-related disorders
